WHITE BLOOD CELL COUNT (BASOPHIL)
Homo sapiens, Enrichr library GWAS Catalog 2025

Set type: genes mapped to variants associated with a trait
Resource: https://www.ebi.ac.uk/gwas

Genes (67):
- SLC45A3 (solute carrier family 45 member 3)
- SCD5 (stearoyl-CoA desaturase 5)
- ZNF469 (zinc finger protein 469)
- ENO1 (enolase 1)
- VMP1 (vacuole membrane protein 1)
- DSTYK (dual serine/threonine and tyrosine protein kinase)
- SLC7A10 (solute carrier family 7 member 10)
- SETD2 (SET domain containing 2, histone lysine methyltransferase)
- CREB5 (cAMP responsive element binding protein 5)
- ACVR2A (activin A receptor type 2A)
- CDK6 (cyclin dependent kinase 6)
- ZC3HC1 (zinc finger C3HC-type containing 1)
- ERG (ETS transcription factor ERG)
- FGF3 (fibroblast growth factor 3)
- TENT5A (terminal nucleotidyltransferase 5A)
- IRAK3 (interleukin 1 receptor associated kinase 3)
- RPN1 (ribophorin I)
- SCD (stearoyl-CoA desaturase)
- TNFRSF10C (TNF receptor superfamily member 10c)
- BCL2 (BCL2 apoptosis regulator)
- IL5RA (interleukin 5 receptor subunit alpha)
- COMMD7 (COMM domain containing 7)
- ATP13A3 (ATPase 13A3)
- GATA2 (GATA binding protein 2)
- CD164 (CD164 molecule)
- ZFPM1 (zinc finger protein, FOG family member 1)
- APBB1IP (amyloid beta precursor protein binding family B member 1 interacting protein)
- P2RY2 (purinergic receptor P2Y2)
- CEBPA (CCAAT enhancer binding protein alpha)
- LPO (lactoperoxidase)
- RUNX1 (RUNX family transcription factor 1)
- ACKR1 (atypical chemokine receptor 1 (Duffy blood group))
- NAALAD2 (N-acetylated alpha-linked acidic dipeptidase 2)
- LARP4B (La ribonucleoprotein 4B)
- AFF1 (ALF transcription elongation factor 1)
- CRBN (cereblon)
- HLA-C (major histocompatibility complex, class I, C)
- CCR3 (C-C motif chemokine receptor 3)
- ITGA4 (integrin subunit alpha 4)
- IQGAP1 (IQ motif containing GTPase activating protein 1)
- FAM53B (family with sequence similarity 53 member B)
- PRTN3 (proteinase 3)
- PABPC1L (poly(A) binding protein cytoplasmic 1 like)
- RUFY4 (RUN and FYVE domain containing 4)
- HIP1 (huntingtin interacting protein 1)
- PTEN (phosphatase and tensin homolog)
- HELB (DNA helicase B)
- RYR1 (ryanodine receptor 1)
- FUT6 (fucosyltransferase 6)
- ATP8B4 (ATPase phospholipid transporting 8B4 (putative))
- CHORDC1 (cysteine and histidine rich domain containing 1)
- ABCC1 (ATP binding cassette subfamily C member 1 (ABCC1 blood group))
- MYB (MYB proto-oncogene, transcription factor)
- MAU2 (MAU2 sister chromatid cohesion factor)
- EXT1 (exostosin glycosyltransferase 1)
- CA5A (carbonic anhydrase 5A)
- ZFPM2 (zinc finger protein, FOG family member 2)
- GFI1B (growth factor independent 1B transcriptional repressor)
- ZYX (zyxin)
- CEBPE (CCAAT enhancer binding protein epsilon)
- CNTN4 (contactin 4)
- PACC1 (proton activated chloride channel 1)
- IFITM2 (interferon induced transmembrane protein 2)
- TRIB1 (tribbles pseudokinase 1)
- HLA-B (major histocompatibility complex, class I, B)
- PSMD3 (proteasome 26S subunit, non-ATPase 3)
- LMO4 (LIM domain only 4)
